negative regulation of signal transduction (GO:0009968)
Mus musculus, miEAA, GO Annotations indirect mature

microRNAs (20):
mmu-miR-340-5p mmu-miR-301b-3p mmu-miR-155-5p mmu-miR-297a-5p mmu-miR-691 mmu-miR-483-5p mmu-miR-149-5p mmu-miR-9-5p mmu-miR-875-3p mmu-miR-301a-3p mmu-miR-223-3p mmu-miR-206-3p mmu-miR-210-3p mmu-miR-22-3p mmu-miR-466f-3p mmu-miR-203-3p mmu-miR-3074-5p mmu-miR-17-5p mmu-miR-19b-3p mmu-miR-181a-5p
